Organism: Mus musculus
Source: Gene Ontology annotations
Aspect: molecular function
Evidence codes: IBA biological aspect of ancestor; IDA direct assay; IEA electronic annotation; IPI physical interaction; ISO sequence orthology

Genes annotated directly (6):
- Fbxw7as1 (F-box and WD-40 domain protein 7 antisense transcript 1): enables, IDA PMID:16293765; ISO
- Kdr (kinase insert domain protein receptor): enables, IEA; ISO
- Nrp1 (neuropilin 1): enables, IPI with UniProtKB:P15692-4 PMID:24401374; IBA; IEA; ISO
- Pdgfra: enables, IEA; ISO
- Pdgfrb: enables, IEA; ISO
- Ptn (pleiotrophin): enables, ISO

GO term: vascular endothelial growth factor binding
Binding to a vascular endothelial growth factor.
Identifier: GO:0038085
Synonyms: VEGF binding
Parent terms: is a growth factor binding
